# mmu-miR-32-3p

Organism: Mus musculus
Source: DIANA-TarBase v9

Targets supported by qCLASH (1):
- Gtf3c1 (general transcription factor III C 1)
